Set: PMC9436779-41586 2022 5066 MOESM3 ESM.xlsx-HMF-Down Gene Symbol
Species: Homo sapiens
Database: Enrichr library Rummagene signatures
Study: PMC9436779
Set type: gene sets mined from supplementary tables of open-access papers
Resource: https://rummagene.com/

Labelled down (22):
AHCYL1, ATE1, BICC1, CDK14, CHN2, CPD, CREB5, CTBP2, CTNNA3, DISC1, EDRF1, FGFR2, MCU, PKD2L1, RBM20, RNLS, ROCK1, TACC2, TBC1D4, TNS2, WAC, WDR11
